microRNA set: GO0005794 golgi apparatus
Species: Mus musculus
Database: miEAA, miRWalk GO mature

microRNAs (69):
mmu-miR-322-5p, mmu-miR-190a-5p, mmu-miR-541-5p, mmu-miR-466h-5p, mmu-miR-34b-5p, mmu-miR-29c-3p, mmu-mir-132, mmu-miR-145a-5p, mmu-miR-1a-3p, mmu-miR-29b-3p, mmu-miR-148a-3p, mmu-miR-297a-5p, mmu-miR-141-3p, mmu-miR-19b-3p, mmu-miR-125b-5p, mmu-miR-146a-5p, mmu-miR-301b-3p, mmu-miR-124-3p, mmu-miR-15a-5p, mmu-miR-181a-5p, mmu-miR-132-3p, mmu-miR-296-5p, mmu-miR-9-5p, mmu-miR-429-3p, mmu-miR-30a-5p,
mmu-miR-24-3p, mmu-miR-92a-3p, mmu-miR-135a-5p, mmu-miR-136-5p, mmu-miR-195a-5p, mmu-miR-205-5p, mmu-miR-134-5p, mmu-miR-200b-3p, mmu-miR-34a-5p, mmu-miR-324-3p, mmu-miR-30e-5p, mmu-miR-223-3p, mmu-miR-20a-5p, mmu-miR-143-3p, mmu-miR-328-3p, mmu-miR-448-3p, mmu-miR-708-5p, mmu-miR-29a-3p, mmu-miR-425-5p, mmu-miR-149-5p, mmu-let-7b-5p, mmu-miR-212-3p, mmu-miR-7b-5p, mmu-miR-17-5p, mmu-miR-122-5p,
mmu-miR-155-5p, mmu-mir-100, mmu-miR-203-3p, mmu-miR-362-5p, mmu-miR-33-5p, mmu-miR-15b-5p, mmu-miR-200c-3p, mmu-miR-25-3p, mmu-miR-298-5p, mmu-miR-16-5p, mmu-miR-206-3p, mmu-miR-340-5p, mmu-miR-451a, mmu-miR-26a-5p, mmu-miR-2861, mmu-miR-107-3p, mmu-miR-200a-3p, mmu-miR-758-3p, mmu-miR-103-3p
